Compound: flavoxate
Species: Homo sapiens
Database: DrugCentral

Targets (9):
- KCNH2 (potassium voltage-gated channel subfamily H member 2): pKi 4.704; ion channel
- PDE4A (phosphodiesterase 4A): inhibitor; mechanism of action; enzyme
- PDE4B (phosphodiesterase 4B): inhibitor; mechanism of action; enzyme
- PDE4C (phosphodiesterase 4C): inhibitor; mechanism of action; enzyme
- PDE4D (phosphodiesterase 4D): inhibitor; mechanism of action; enzyme
- PDE7A (phosphodiesterase 7A): inhibitor; mechanism of action; enzyme
- PDE7B (phosphodiesterase 7B): inhibitor; mechanism of action; enzyme
- PDE8A (phosphodiesterase 8A): inhibitor; mechanism of action; enzyme
- PDE8B (phosphodiesterase 8B): inhibitor; mechanism of action; enzyme
